Zygotic cleavage failure
Homo sapiens, Human Phenotype Ontology gene annotations

Failure of a fertilized oocyte to undergo the first round of cell division.

Identifier: HP:0033336
Synonyms: Failure of zygotic cell division
Parent terms: is a Abnormal preimplantation embryonic development

Genes with this phenotype in their diseases (4):
- CHEK1 (checkpoint kinase 1): oocyte/zygote/embryo maturation arrest 21 (OMIM:620610, 2/2)
- TUBA4A (tubulin alpha 4a): oocyte/zygote/embryo maturation arrest 23 (OMIM:621231, 4/5)
- BTG4 (BTG anti-proliferation factor 4): oocyte maturation defect 8 (OMIM:619009, 4/4)
- TRIP13 (thyroid hormone receptor interactor 13): oocyte maturation defect 9 (OMIM:619011, 1/4)
